mitochondrial complex I deficiency, nuclear type 36
Homo sapiens, GenCC gene-disease validity submissions

Identifier: MONDO:0030902

Genes (1):
- NDUFC2 (NADH:ubiquinone oxidoreductase subunit C2): limited (unknown, Labcorp Genetics (formerly Invitae)) PMID:32969598; moderate (autosomal recessive, PanelApp Australia) PMID:32969598
